Gene set: Esophageal Stricture
Species: Homo sapiens
Database: Enrichr library GeDiPNet 2023
Set type: genes associated with a disease
Resource: http://gedipnet.bicnirrh.res.in/

Genes (14):
- IKZF1 (IKAROS family zinc finger 1)
- COL7A1 (collagen type VII alpha 1 chain)
- HLA-B (major histocompatibility complex, class I, B)
- TERT (telomerase reverse transcriptase)
- MMP1 (matrix metallopeptidase 1)
- LAMB3 (laminin subunit beta 3)
- LAMA3 (laminin subunit alpha 3)
- AAAS (aladin WD repeat nucleoporin)
- NHP2 (NHP2 ribonucleoprotein)
- NOP10 (NOP10 ribonucleoprotein)
- LAMC2 (laminin subunit gamma 2)
- SOD2 (superoxide dismutase 2)
- DKC1 (dyskerin pseudouridine synthase 1)
- FERMT1 (FERM domain containing kindlin 1)
